GOBP_2_OXOGLUTARATE_METABOLIC_PROCESS
Mus musculus, MSigDB 2026.2.Mm, GO biological process

2-oxoglutarate metabolic process

Exact source: GO:0006103

Members (15):
Aadat, Col6a1, Dld, Dlst, Got1, Got2, Gpt2, Idh1, Idh2, L2hgdh, Mrps36, Ogdh, Ogdhl, Phyh, Tat
